ZNF592 (zinc finger protein 592)
Homo sapiens, ChEA3 tissue library, skin

Content: genes co-expressed with the factor in samples of this tissue

Co-expressed genes (300):
SRCAP CNOT3 SRRM2 MAML1 KDM5C PRRC2A POLR2A ATXN2L NCOR2 WDTC1 DNM2 HNRNPUL1 SYMPK CLPTM1 KMT2D WASF2 AKT2 POM121C MARK2 EP300 PYGO2 ARHGAP35 CIC SAMD4B SBF1
HCFC1 SEC16A ATXN1L FBRS KMT2B GTPBP1 STRN4 MEF2D SF1 ATXN7L3 ZMIZ2 PRPF8 ZNF646 UPF1 CDC42BPB PCNX3 SMARCA4 REXO1 GBF1 DVL3 BAG6 INTS1 SUPT6H ZC3H3 SIN3B
PPP6R1 NEURL4 HNRNPUL2-BSCL2 PTPN23 KHSRP PBX2 ACIN1 TMEM259 GGA3 MGRN1 MADD CPSF7 ATN1 SKI SCAP MTA1 ZNF865 SCAF4 RPTOR BAZ2A MAPK7 SCAF1 PLCG1 HIRA SF3A1
HTT CHERP ZNF609 SAFB GSK3A IQSEC1 SNRNP200 CARM1 USP19 FZR1 CRTC2 TMEM94 WIZ NUMA1 GATAD2A DCAF15 PRRC2B UBN1 CCAR2 PTBP1 HUWE1 FOXK2 TBC1D9B DAG1 UBTF
SREBF2 CDK16 ZNF710 BRD1 BAHD1 TAOK2 TRAPPC10 KLHL25 PHRF1 SF3A2 LLGL1 ZDHHC5 GNAS MRTFA DGKZ PRKCSH TRRAP SMG5 ZNF653 USP20 TNPO2 SNRNP70 ZNF512B ARF3 GTF3C1
DGCR2 GRK2 CIZ1 OGDH GPR107 CSNK1D RARA PLXNB2 ZDHHC18 UBA1 CTDSP2 RAPGEF1 GDI1 NDOR1 WDR6 CAPN15 ZER1 TNRC18 ANAPC2 SZRD1 DIDO1 POM121 ANKRD52 SPTAN1 SUN2
SMCR8 ZNF316 VAC14 PPP1R9B KLC2 REPIN1 BCL9L CHD8 EPN1 MAPKAPK2 BTBD2 FBXL19 SYVN1 CCDC97 ZSWIM8 STARD3 RAI1 DHX34 ATP2A2 WNK1 NDST1 KDM4B FURIN CASKIN2 ZNF777
INPPL1 PI4KA SLC22A23 PKD1 PKD1P1 RNF40 RBM15B MLLT6 PIEZO1 GAK CTDP1 BRD2 SIK3 BLTP2 MPRIP NEO1 MAST2 DAB2IP EHBP1L1 LRP5 RERE RAVER1 MYO18A ATP13A1 GNB1
EEF2 NACC1 SETD1A OTUD5 ABL1 ZNF687 RELA KLC1 PIP5K1A PACS1 CNOT1 ILF3 FAM168A VPS37C DENND4B DHX38 DOT1L GANAB TCF20 DLST AP2A1 STIM1 SCRIB RALY CPSF1
CLUH CNOT12 CLASRP ACTN4 TAB1 FOXP4 CTDNEP1 RP11-1212A22.1 PPRC1 ABCA2 AP2A2 CASC3 GLYR1 USP36 RANBP3 ARHGEF2 MED15 AP1B1 DGCR8 RP11-2C24.9 SMARCD1 ZNF384 PRKACA MINK1 EIF4G1
RNF44 LSM14B LEMD2 PPP1R12C MTMR3 MARK4 DAZAP1 ZBTB12 PKD1P6 MAP4 WDR82 MBD6 PITPNA MECP2 HSF1 ANKRD11 KDM2A IRF2BP1 GIT1 TSKU CEP170B KDM3B ULK1 HDAC10 EWSR1
RGP1 FLNA PIK3R2 PNPLA2 HGS SH3BP5L NISCH EXOC7 NUTM2A SPEN RP11-603B24.2 SF3B2 EEIG1 RAB35 ZMIZ1 KCTD2 AKAP8L PATL1 SRC INF2 MAZ HECTD4 MLLT1 PHF8 SYNGAP1
